Transcription factor: ZSCAN29 (zinc finger and SCAN domain containing 29)
Species: Homo sapiens
Database: ChEA3 tissue library, endocrine glands
Content: genes co-expressed with the factor in samples of this tissue

Co-expressed genes (300):
RECQL PHF14 RAB3GAP2 CCSAP SEC24B TTC21A NTAN1P2 CNOT6 MMD STAG3 RP11-392A14.9 RP11-188C12.2 ARHGEF11 ZNF12 DDX46 OSBPL11 WDR75 CTD-2370N5.3 SETDB1 TUBGCP3 TPR CARD9 PROZ RP11-82O19.2 GLRA2
CTBS SMARCA5 RP11-814E24.3 ZRSR2P1 C1QL3 BBS10 KRT18P5 TBX19 GAB3 RHOA PTCD3 CYP2A6 HSF2BP NSD2 RPL35P6 ABCA11P PWP2 SEC24C CD200R1 DDX60L HSPE1P27 RP11-40B20.1 EPC2 VPS8 BTRC
C22orf42 SF3B1 ZDHHC11 RPL7L1P9 ARHGAP25 PP2D1 TMIGD3 ITSN1 ERGIC2 EDEM3 NUP133 CMTR2 HESX1 DENND5A AC015688.3 SPIC TKTL1 RP1-121G13.3 IRF8 LGALS9B ANKRD13C RP11-458I7.1 POU3F2 HIPK2 RP5-1009N12.1
VPS37A ADGRE4P SYF2P2 FGL1 HACL1 RHOXF1 CYP2T1P CXCR2P1 RBMXL2 DNAJC9 DOCK4 CHD9 HRH2 RP11-439E19.6 ETV7 COX7CP1 PPAT FASTKD2 WDR37 RP11-501C14.7 KRT8P41 MTND6P7 ZFC3H1 DHX16 ZKSCAN8
WDR45BP1 SLX4 UBE2V2P2 KRT8P42 FOLR2 MIA-RAB4B PHB1P19 RP11-467H10.1 TRPC4AP CNRIP1 RP11-139K1.2 PLRG1 ACTG1P10 GLULP3 WDR11 TASL GORAB SNRPCP4 RP11-466C23.5 DENND11 ZXDC TUT7 RAP2B GPR84 CIR1P2
DYNAP ERCC6 GRIN3A MARCHF1 TAF9B AC074141.1 RP11-331F4.4 ZNF479 APBB1IP BANF1P4 CD200R1L REST RP3-497J21.1 RP11-1319K7.1 RP11-195E2.2 DAB2 FCGR3A FANCM DCLRE1CP1 NCK1 C6orf62 SIGLEC12 RP11-136I14.3 ANKRD17 VPS26A
EIF3A TCAIM MIB1 RP11-321N4.5 SLC30A9 PRSS46P INO80 GABRA6 SIGLEC29P ATP5PDP4 GPBAR1 IKZF5 MTND1P11 HK3 SIGLEC1 SH3GL1P3 PRKD3 CARD6 HPS5 JAML AC005017.2 CUL2 QKI RNFT1P3 HPGDS
DMXL2 CD5L WBP1LP7 HMG20A GSK3B RP4-717M23.2 RBAK KRT18P26 SIGLEC9 AC069154.4 RARS1P1 AP000705.8 SEPTIN7P5 SUCO SMARCC1 PRELID3BP3 NRROS GOSR2 CEP295 KRTAP4-11 FRMD4A HOXA1 TNRC6A SNRNP200 PARD3
PRR5L EEA1 SRP54 SPAST PIP5K1P2 RPS6KC1 RUBCNL SIGLEC14 ACAP2 GSTP1P1 OSBPL1A MTERF3 NSMAF ZCCHC8 ATP6V1G1P7 GLRX3P2 HNRNPA1P31 ADCY5 UBE4A NUDT16L2P ZBTB1 HMOX1 AP4E1 CDC27 RP11-364P2.2
UBE2Q2P6 CRYBB1 SEC23IP AP3B1 GUF1 RP11-1195F20.7 RPL31P12 USP32 ZCCHC4 IMP4 KIFBP GPR34 ZNF480 AIMP1 ECPAS RP11-545M17.3 ZNF407 CMKLR1 EBI3 CYFIP1 OFCC1 BICD2 ARHGEF7 USP25 MAP3K4
LTN1 FEZ1 HEATR1 GNGT2 AATF RP4-595K12.2 SLC25A3 OR10AE1P OXT SHOC2 MROH9 TAF4 CACUL1 RMP64 ZNF418 RAB40AL ZNF655 MLLT10 VNN1 BRWD3 TFCP2 RNF14 TCP11L1 PHB1P7 RBBP6
BRCC3 ELMO2 MAP7D3 MAP3K7 MAP3K3 ST6GALNAC4P1 ZNF248 DOK2 PPP1R12B IGSF21 CTD-2311A18.1 RP11-302B13.1 UBE3C CDC73 RPL7P16 CEACAM21 FAM149B1 RPL21P44 RP11-488L18.4 AP2A2 RPSAP60 RP11-3J10.7 SNX2 RALGAPB CHML
